MP:0009548 abnormal platelet aggregation
Mus musculus, Enrichr library MGI Mammalian Phenotype 2017

Set type: genes associated with a phenotype

Genes (9):
Gucy1a1, Itga2, Itga2b, Lat, Pik3cd, Ptgs2, Serpind1, Tbxa2r, Vtn
